microRNA set: negative regulation of endothelial cell-matrix adhesion via fibronectin (GO:1904905)
Species: Homo sapiens
Database: miEAA, GO Annotations mature

microRNAs (1):
- hsa-miR-92a-3p
